GO term: 24S-hydroxycholesterol 7-alpha-hydroxylase activity
Species: Xenopus laevis
Database: Gene Ontology annotations
Description: Catalysis of the reaction: (24S)-hydroxycholesterol + O2 + reduced [NADPH-hemoprotein reductase] = (24S)-7alpha-dihydroxycholesterol + H+ + H2O + oxidized [NADPH-hemoprotein reductase].
Identifier: GO:0033782
Parent terms: is a steroid 7-alpha-hydroxylase activity; is a oxidoreductase activity, acting on paired donors, with incorporation or reduction of molecular oxygen, reduced flavin or flavoprotein as one donor, and incorporation of one atom of oxygen
Aspect: molecular function
Evidence codes: IEA electronic annotation

Genes annotated directly (1):
- cyp39a1.L (cytochrome P450 family 39 subfamily A member 1 L homeolog): enables, IEA
